# positive regulation of dephosphorylation

Organism: Sus scrofa
Source: Gene Ontology annotations
Aspect: biological process
Evidence codes: IEA electronic annotation

Any process that activates or increases the frequency, rate or extent of removal of phosphate groups from a molecule.

Genes annotated directly (2):
- IGBP1 (immunoglobulin binding protein 1): involved in, IEA
- SRC (SRC proto-oncogene, non-receptor tyrosine kinase): involved in, IEA

Identifier: GO:0035306
Synonyms: up regulation of dephosphorylation; up-regulation of dephosphorylation; upregulation of dephosphorylation
Parent terms: is a regulation of dephosphorylation; is a positive regulation of phosphate metabolic process
Regulates: positively regulates dephosphorylation
